# FOXO3 (forkhead box O3)

Organism: Homo sapiens
Source: TFLink, small-scale evidence

Targets (58):
- AR (androgen receptor): chromatin immunoprecipitation assay, electrophoretic mobility shift assay, inferred by curator [FANTOM4_via_DoRothEA, HTRI, TRRUST]; PMID 17522055, 16061480, 20211142, 29087512, 22900683
- ATP8A1 (ATPase phospholipid transporting 8A1): inferred by curator [TFactS_via_DoRothea]; PMID 22761861, 12351634
- BBC3 (BCL2 binding component 3): chromatin immunoprecipitation assay, inferred by curator [GTRD, TRRUST]; PMID 27924024, 29087512, 21654193
- BCL2L11 (BCL2 like 11): inferred by curator [IntAct_via_DoRothEA, KEGG_via_DoRothEA, TFactS_via_DoRothea, TRRUST]; PMID 21654193, 24234451, 27899662, 22624718, 22761861, 12913110 and 2 more
- BCL6 (BCL6 transcription repressor): chromatin immunoprecipitation assay, inferred by curator [GTRD, HTRI, KEGG_via_DoRothEA, TFe_via_DoRothEA, TRRUST]; PMID 22458515, 27899662, 18226221, 15509806, 27924024, 29087512 and 1 more
- BIRC5 (baculoviral IAP repeat containing 5): chromatin immunoprecipitation assay, inferred by curator [GTRD, TRRUST]; PMID 29087512, 27924024, 22056878
- BNIP3L (BCL2 interacting protein 3 like): inferred by curator [TFactS_via_DoRothea, TFe_via_DoRothEA]; PMID 22761861, 22458515, 12351634
- CBLB (Cbl proto-oncogene B): inferred by curator [TFactS_via_DoRothea]; PMID 22761861, 12351634
- CCND1 (cyclin D1): chromatin immunoprecipitation assay, inferred by curator [GTRD, KEGG_via_DoRothEA, TFactS_via_DoRothea]; PMID 12391153, 22761861, 27924024, 27899662
- CCND2 (cyclin D2): inferred by curator [KEGG_via_DoRothEA, TFactS_via_DoRothea, TRRUST]; PMID 27899662, 15509806, 12391153, 22761861, 29087512
- CCNG2 (cyclin G2): chromatin immunoprecipitation assay, inferred by curator [HTRI, IntAct_via_DoRothEA, KEGG_via_DoRothEA, TFactS_via_DoRothea]; PMID 16493026, 22900683, 24234451, 27899662, 1235163414966295, 21532621 and 3 more
- CD55 (CD55 molecule (Cromer blood group)): inferred by curator [TFactS_via_DoRothea]; PMID 22761861, 12351634
- CDKN1A (cyclin dependent kinase inhibitor 1A): chromatin immunoprecipitation assay, inferred by curator [GTRD, IntAct_via_DoRothEA, KEGG_via_DoRothEA, TFe_via_DoRothEA]; PMID 22458515, 24234451, 27899662, 15084259, 27924024
- CDKN2B (cyclin dependent kinase inhibitor 2B): inferred by curator [KEGG_via_DoRothEA, TFactS_via_DoRothea, TFe_via_DoRothEA, TRRUST]; PMID 17873901, 22458515, 27899662, 22761861, 29087512, 19419955
- CDKN2D (cyclin dependent kinase inhibitor 2D): chromatin immunoprecipitation assay, inferred by curator [GTRD, KEGG_via_DoRothEA, TFactS_via_DoRothea, TFe_via_DoRothEA]; PMID 17873901, 22458515, 27899662, 22761861, 27924024
- CITED2 (Cbp/p300 interacting transactivator with ED-rich tail 2): chromatin immunoprecipitation assay, inferred by curator [GTRD, TFactS_via_DoRothea]; PMID 22761861, 18158893, 27924024, 17353275
- DAAM1 (dishevelled associated activator of morphogenesis 1): chromatin immunoprecipitation assay, inferred by curator [GTRD, TFactS_via_DoRothea]; PMID 22761861, 27924024, 12351634
- DST (dystonin): inferred by curator [TFactS_via_DoRothea]; PMID 22761861, 12351634
- ESR1 (estrogen receptor 1): inferred by curator [IntAct_via_DoRothEA, TFe_via_DoRothEA]; PMID 16809346, 22458515, 24234451
- FASLG (Fas ligand): inferred by curator [IntAct_via_DoRothEA, KEGG_via_DoRothEA, TFe_via_DoRothEA, TRRUST]; PMID 22458515, 24234451, 27899662, 12913110, 11756562, 29087512
- FBXO32 (F-box protein 32): chromatin immunoprecipitation assay, inferred by curator [HTRI, KEGG_via_DoRothEA]; PMID 22900683, 18226221, 27899662
- FOXM1 (forkhead box M1): chromatin immunoprecipitation assay, inferred by curator [GTRD, TRRUST]; PMID 19276163, 29087512, 27924024
- FOXO1 (forkhead box O1): inferred by curator [TFactS_via_DoRothea]; PMID 22761861, 19244250
- FOXO4 (forkhead box O4): inferred by curator [TFactS_via_DoRothea]; PMID 22761861, 19244250
- FXYD3 (FXYD domain containing ion transport regulator 3): inferred by curator [TFactS_via_DoRothea]; PMID 22761861, 12351634
- GADD45A (growth arrest and DNA damage inducible alpha): chromatin immunoprecipitation assay, inferred by curator [GTRD, KEGG_via_DoRothEA, TFactS_via_DoRothea]; PMID 27899662, 11964479, 22761861, 27924024, 12048180
- GALT (galactose-1-phosphate uridylyltransferase): inferred by curator [KEGG_via_DoRothEA, TRRUST]; PMID 17975019, 29087512, 27899662
- GRB14 (growth factor receptor bound protein 14): inferred by curator [TFactS_via_DoRothea]; PMID 22761861, 12351634
- GTF2I (general transcription factor IIi): chromatin immunoprecipitation assay, inferred by curator [GTRD, TFactS_via_DoRothea]; PMID 22761861, 27924024, 12351634
- HBP1 (HMG-box transcription factor 1): chromatin immunoprecipitation assay, inferred by curator [GTRD, TFactS_via_DoRothea]; PMID 22761861, 27924024, 12351634
- HPGD (15-hydroxyprostaglandin dehydrogenase): inferred by curator [TFactS_via_DoRothea]; PMID 22761861, 12351634
- IFI27 (interferon alpha inducible protein 27): chromatin immunoprecipitation assay, electrophoretic mobility shift assay, inferred by curator [HTRI]; PMID 22900683, 17522055
- IRS2 (insulin receptor substrate 2): inferred by curator [IntAct_via_DoRothEA]; PMID 27451907, 24234451
- JAK1 (Janus kinase 1): chromatin immunoprecipitation assay, inferred by curator [GTRD, TFactS_via_DoRothea]; PMID 22761861, 27924024, 12351634
- MSTN (myostatin): inferred by curator [IntAct_via_DoRothEA]; PMID 24234451, 24035192
- MYOCD (myocardin): inferred by curator [TRRUST]; PMID 18772130, 29087512
- OGT (O-linked N-acetylglucosamine (GlcNAc) transferase): chromatin immunoprecipitation assay, inferred by curator [GTRD, TFactS_via_DoRothea]; PMID 22761861, 27924024, 12351634
- PIK3CA (phosphatidylinositol-4,5-bisphosphate 3-kinase catalytic subunit alpha): chromatin immunoprecipitation assay, inferred by curator [GTRD, TFe_via_DoRothEA, TRRUST]; PMID 19299143, 22458515, 29087512, 27924024
- PINK1 (PTEN induced kinase 1): inferred by curator [TFactS_via_DoRothea, TFe_via_DoRothEA]; PMID 22458515, 22761861, 0, 19276113
- PLAU (plasminogen activator, urokinase): inferred by curator [TFactS_via_DoRothea]; PMID 18239069, 22761861
- PNRC1 (proline rich nuclear receptor coactivator 1): chromatin immunoprecipitation assay, inferred by curator [GTRD, TFactS_via_DoRothea]; PMID 22761861, 27924024, 12351634
- PPARGC1A (PPARG coactivator 1 alpha): chromatin immunoprecipitation assay, inferred by curator [GTRD, TFactS_via_DoRothea]; PMID 17390079, 22761861, 27924024
- SAT1 (spermidine/spermine N1-acetyltransferase 1): chromatin immunoprecipitation assay, inferred by curator [GTRD, TFactS_via_DoRothea]; PMID 22761861, 27924024, 12351634
- SATB1 (SATB homeobox 1): inferred by curator [TFactS_via_DoRothea]; PMID 22761861, 12351634
- SCO2 (synthesis of cytochrome C oxidase 2): chromatin immunoprecipitation assay, inferred by curator [GTRD, IntAct_via_DoRothEA]; PMID 18781224, 27924024, 24234451
- SIRT1 (sirtuin 1): chromatin immunoprecipitation assay, inferred by curator [GTRD, TRRUST]; PMID 29087512, 27924024, 23525956
- SIRT6 (sirtuin 6): chromatin immunoprecipitation assay, inferred by curator [GTRD, TRRUST]; PMID 29087512, 27924024, 20816089
- SMAD4 (SMAD family member 4): chromatin immunoprecipitation assay, inferred by curator [GTRD, TFactS_via_DoRothea]; PMID 22761861, 27924024, 12351634
- SOD2 (superoxide dismutase 2): chromatin immunoprecipitation assay, inferred by curator [GTRD, IntAct_via_DoRothEA, KEGG_via_DoRothEA, TFactS_via_DoRothea, TFe_via_DoRothEA]; PMID 22458515, 24234451, 27899662, 22761861, 27924024, 18781224 and 1 more
- STK11 (serine/threonine kinase 11): chromatin immunoprecipitation assay, inferred by curator [GTRD, ORegAnno]; PMID 22412893, 26578589, 27924024
- TGFB1 (transforming growth factor beta 1): chromatin immunoprecipitation assay, inferred by curator [GTRD, IntAct_via_DoRothEA]; PMID 24234451, 27924024, 24035192
- TLE4 (TLE family member 4, transcriptional corepressor): inferred by curator [TFactS_via_DoRothea]; PMID 22761861, 12351634
- TNFAIP8 (TNF alpha induced protein 8): inferred by curator [TFactS_via_DoRothea]; PMID 22761861, 12351634
- TNFSF10 (TNF superfamily member 10): inferred by curator [IntAct_via_DoRothEA, KEGG_via_DoRothEA, TFactS_via_DoRothea, TFe_via_DoRothEA, TRRUST]; PMID 22458515, 24234451, 27899662, 12351634, 22761861, 27451907 and 2 more
- TSC22D3 (TSC22 domain family member 3): inferred by curator [FANTOM4_via_DoRothEA]; PMID 20018851, 15031210, 20211142
- TXNIP (thioredoxin interacting protein): chromatin immunoprecipitation assay, inferred by curator [GTRD, HTRI, TRRUST]; PMID 18226221, 20656682, 27924024, 29087512, 22900683
- VEGFA (vascular endothelial growth factor A): chromatin immunoprecipitation assay, inferred by curator [GTRD, TRRUST]; PMID 21860419, 29087512, 27924024
- VEGFB (vascular endothelial growth factor B): inferred by curator [TRRUST]; PMID 21860419, 29087512
